# BAK complex

Organism: Bos taurus
Source: Gene Ontology annotations
Aspect: cellular component
Evidence codes: IEA electronic annotation

An oligomeric protein complex consisting of BAK, a member of the Bcl-2 family of anti- and proapoptotic regulators.

Genes annotated directly (1):
- BAK1 (BCL2 antagonist/killer 1): part of, IEA

Identifier: GO:0097145
Parent terms: is a Bcl-2 family protein complex
